RTN4
Homo sapiens, miEAA, NPInter mature

microRNAs (238):
hsa-miR-148a-3p, hsa-miR-188-3p, hsa-miR-298, hsa-miR-452-3p, hsa-miR-409-3p, hsa-miR-135b-3p, hsa-miR-497-3p, hsa-miR-22-3p, hsa-miR-624-3p, hsa-miR-876-5p, hsa-miR-302a-3p, hsa-miR-1264, hsa-miR-301a-3p, hsa-miR-513b-5p, hsa-miR-100-3p, hsa-miR-4275, hsa-miR-424-3p, hsa-miR-208b-3p, hsa-miR-653-5p, hsa-miR-200a-5p, hsa-miR-103a-2-5p, hsa-miR-211-5p, hsa-miR-449a, hsa-miR-3190-5p, hsa-miR-4274,
hsa-miR-330-3p, hsa-miR-4330, hsa-miR-3143, hsa-miR-514a-3p, hsa-miR-299-3p, hsa-miR-507, hsa-miR-576-3p, hsa-miR-4277, hsa-miR-30e-3p, hsa-miR-217-5p, hsa-miR-2115-3p, hsa-miR-664a-3p, hsa-miR-194-5p, hsa-miR-326, hsa-miR-154-3p, hsa-miR-410-3p, hsa-miR-613, hsa-miR-19b-1-5p, hsa-miR-6088, hsa-miR-758-3p, hsa-miR-3156-5p, hsa-miR-1271-5p, hsa-miR-499a-3p, hsa-miR-135a-5p, hsa-miR-1272,
hsa-miR-579-3p, hsa-miR-6884-5p, hsa-miR-646, hsa-miR-15a-3p, hsa-miR-33a-3p, hsa-miR-34a-3p, hsa-miR-671-3p, hsa-miR-3140-3p, hsa-miR-548t-5p, hsa-miR-144-3p, hsa-miR-608, hsa-miR-208a-3p, hsa-miR-770-5p, hsa-miR-4318, hsa-miR-4327, hsa-miR-3065-3p, hsa-miR-190b-5p, hsa-miR-370-3p, hsa-miR-21-3p, hsa-miR-1252-5p, hsa-miR-708-3p, hsa-miR-527, hsa-miR-571, hsa-miR-655-3p, hsa-miR-449b-3p,
hsa-miR-30d-3p, hsa-miR-618, hsa-miR-1322, hsa-miR-384, hsa-miR-557, hsa-miR-340-5p, hsa-miR-3148, hsa-miR-600, hsa-miR-31-3p, hsa-miR-143-3p, hsa-miR-30b-3p, hsa-miR-485-3p, hsa-miR-4310, hsa-miR-605-5p, hsa-miR-586, hsa-miR-200b-3p, hsa-miR-1301-3p, hsa-miR-607, hsa-miR-96-3p, hsa-miR-34c-5p, hsa-miR-548a-5p, hsa-miR-429, hsa-miR-3136-5p, hsa-miR-1251-5p, hsa-miR-190a-5p,
hsa-miR-374c-5p, hsa-miR-448, hsa-miR-891b, hsa-miR-548u, hsa-miR-513a-3p, hsa-miR-568, hsa-miR-466, hsa-miR-222-3p, hsa-miR-199a-3p, hsa-miR-33b-3p, hsa-miR-570-3p, hsa-miR-6838-5p, hsa-miR-657, hsa-miR-548d-3p, hsa-miR-147a, hsa-miR-622, hsa-miR-128-3p, hsa-miR-153-3p, hsa-miR-30c-1-3p, hsa-miR-376a-5p, hsa-miR-140-3p, hsa-miR-548w, hsa-miR-340-3p, hsa-miR-199b-3p, hsa-miR-432-3p,
hsa-miR-889-3p, hsa-miR-200c-3p, hsa-miR-105-3p, hsa-miR-224-3p, hsa-miR-518a-3p, hsa-miR-141-3p, hsa-miR-450b-3p, hsa-miR-548h-5p, hsa-miR-212-3p, hsa-miR-545-3p, hsa-miR-487a-3p, hsa-miR-335-3p, hsa-miR-590-3p, hsa-miR-1279, hsa-miR-548b-3p, hsa-miR-4295, hsa-miR-155-3p, hsa-miR-30a-3p, hsa-miR-3118, hsa-miR-520g-3p, hsa-miR-2054, hsa-miR-28-3p, hsa-miR-126-3p, hsa-miR-454-3p, hsa-miR-218-1-3p,
hsa-miR-15b-3p, hsa-miR-625-3p, hsa-miR-3158-3p, hsa-miR-34c-3p, hsa-miR-650, hsa-miR-376c-3p, hsa-miR-374b-3p, hsa-miR-520h, hsa-miR-152-3p, hsa-miR-515-3p, hsa-miR-3074-3p, hsa-miR-503-5p, hsa-miR-300, hsa-miR-137-3p, hsa-miR-3128, hsa-miR-1825, hsa-miR-3120-3p, hsa-miR-495-3p, hsa-miR-101-3p, hsa-miR-27a-3p, hsa-miR-380-3p, hsa-miR-494-3p, hsa-miR-136-3p, hsa-miR-4269, hsa-miR-195-3p,
hsa-miR-936, hsa-miR-543, hsa-miR-204-5p, hsa-miR-629-3p, hsa-miR-20a-3p, hsa-miR-186-3p, hsa-miR-205-3p, hsa-miR-3145-3p, hsa-miR-302f, hsa-miR-216b-5p, hsa-miR-129-2-3p, hsa-miR-200a-3p, hsa-miR-132-3p, hsa-miR-1284, hsa-miR-511-5p, hsa-miR-16-1-3p, hsa-miR-142-3p, hsa-miR-374a-3p, hsa-miR-106a-3p, hsa-miR-148b-3p, hsa-miR-139-3p, hsa-miR-345-5p, hsa-miR-548l, hsa-miR-3119, hsa-miR-182-3p,
hsa-miR-548i, hsa-miR-548j-5p, hsa-miR-1323, hsa-miR-4326, hsa-miR-552-3p, hsa-miR-3168, hsa-miR-1910-5p, hsa-miR-548c-3p, hsa-miR-323b-3p, hsa-miR-1248, hsa-miR-455-3p, hsa-miR-19a-3p, hsa-miR-5590-3p, hsa-miR-371a-3p, hsa-miR-369-3p, hsa-miR-559, hsa-miR-633, hsa-miR-96-5p, hsa-miR-1224-3p, hsa-miR-301b-3p, hsa-miR-548n, hsa-miR-130a-3p, hsa-miR-192-3p, hsa-miR-670-3p, hsa-miR-542-3p,
hsa-miR-643, hsa-miR-431-3p, hsa-miR-644a, hsa-miR-146a-3p, hsa-miR-4261, hsa-miR-3139, hsa-miR-519e-3p, hsa-miR-556-3p, hsa-miR-578, hsa-miR-944, hsa-miR-338-3p, hsa-miR-582-3p, hsa-miR-381-3p
